Organism: Homo sapiens
Source: miEAA, MNDR precursor

microRNAs (3):
- hsa-mir-192
- hsa-mir-203a
- hsa-mir-451a

microRNA set: Hypopharyngeal cancer
